Disease: non-classic congenital lipoid adrenal hyperplasia due to STAR deficency
Species: Homo sapiens
Database: GenCC gene-disease validity submissions
Identifier: MONDO:0017973

Genes (1):
- STAR (steroidogenic acute regulatory protein): supportive (autosomal recessive, Orphanet) PMID:20444910
